osmosensory signaling via phosphorelay pathway
Dictyostelium discoideum, Gene Ontology annotations

The series of molecular signals generated in response to osmotic change, as mediated through a phosphorelay system. In S.cerevisiae, the osmosensor is the histidine kinase Sln1.

Identifier: GO:0007234
Synonyms: osmolarity sensing via two-component system; osmolarity signaling pathway via two-component system; osmolarity signalling pathway via two-component system; osmosensory signalling pathway via two-component system; signal transduction during osmotic stress via two-component system
Parent terms: is a phosphorelay signal transduction system; is a osmosensory signaling pathway
Aspect: biological process
Evidence codes: IMP mutant phenotype

Genes annotated directly (1):
- dokA (histidine kinase): acts upstream of or within, IMP PMID:8670893
